ESRRA human tf ARCHS4 coexpression
Homo sapiens, Enrichr library ARCHS4 TFs Coexp

Set type: genes whose expression correlates most with the named gene across public RNA-seq samples
Resource: http://amp.pharm.mssm.edu/archs4

Genes (299):
ABCD1 ACADS ACADVL ACO2 ACTA1 ACTN2 ADAM15 ADSS1 AGPAT3 AKT1 AKT1S1 AMPD1 ANAPC2 ANKRD2 ANKRD23 ANKRD9 ANPEP ANXA11 APH1A APOBEC2 ARHGDIA ARHGEF16 ART1 ASB10 ASB2
ATP2A1 ATP2A2 ATXN7L3 C10orf71 CA3 CACNA1S CACNG1 CAND2 CANT1 CAPN1 CAPN15 CAPN3 CAPNS1 CARM1 CASQ1 CDHR5 CDX1 CDX2 CENPB CES2 CHMP4B CKM CKMT2 CLDN7 CLIC5
CLTB CLUH COQ8A CORO1B CORO6 COX6A2 COX7A1 CPTP CRAT CSRP3 CTDNEP1 CTDSP1 CYC1 DCAF6 DES DGAT1 DHRS7C DLST DNASE1L1 DNM2 DUS1L DUSP13B DUSP29 EEF1A2 EHBP1L1
EIF4G1 ELMO3 ENDOG ENO3 ENTPD8 EPS8L2 EPS8L3 FASTK FBP2 FBXW5 FHL3 FHOD1 FITM1 FLII FOXO4 FXYD1 FYCO1 GAK GNA11 GNB2 GPD1L GPT GRINA GYS1 HHATL
HJV HSPB8 ILRUN INF2 INPPL1 INTS1 IRAK1 IRF2BP1 JPH2 KCNJ12 KIAA2013 KIF1C KLF16 KLHL38 KLHL40 LDB3 LDHD LGALS4 LMOD2 LRFN4 LRP10 LRRC14B LRRC20 LRRC39 MACROD1
MAFK MAP2K2 MAP3K11 MAPKAPK2 MARK2 MAST2 MB MCRIP2 MFN2 MGAT4B MINK1 MISP MKNK2 MLEC MOGAT2 MOGS MVP MYADML2 MYBPC1 MYBPC2 MYF6 MYH14 MYH2 MYH7 MYL2
MYL3 MYLK2 MYO18A MYOM1 MYOM2 MYOT MYOZ1 MYPN NACC1 NBL1 NDUFV1 NELFB NEURL4 NFE2L1 NIBAN2 NOP9 NR2F6 NRAP NT5C1A NUCB1 OBSCN OGDH OGFR OPLAH P4HB
PACSIN3 PADI2 PCNX3 PEBP4 PERM1 PFKFB1 PGAM2 PGM1 PHGR1 PITPNM1 PKN1 PKP3 PLCB3 PLEKHM2 PLPP7 PNPLA6 POLRMT PPDPFL PPP1R12C PPP1R16A PPP1R3C PPP6R1 PRKACA PRKAG3 PROB1
PRR15L PTGES2 PTP4A3 PTPA PYGM RAB1B RAB35 RABL6 RAD23A RCC1L REPIN1 RETSAT REXO1 RNPEPL1 RPL3L RPL7P3 RPS6KA4 RXRA RYR1 S100A1 SBF1 SBNO2 SCAF1 SCN4A SCRIB
SCYL1 SDF4 SDHA SGCA SH3BP5L SH3GLB2 SHISA4 SLC25A10 SLC27A4 SLC2A4RG SLC4A2 SLN SMARCD2 SMCO1 SMG5 SMPX SMTNL1 SMTNL2 SMYD1 SNTA1 SREBF1 SRL SSH3 ST14 STAC3
STBD1 STK11 STYXL2 SVIL SYNPO SYPL2 SZRD1 TAOK2 TCAP TCEA3 TJP3 TLE5 TMBIM1 TMEM250 TMEM259 TMEM38A TMEM52 TMEM54 TMOD4 TNNC1 TNNC2 TNNI2 TNNT1 TNNT3 TPCN1
TPM2 TPRN TRAF7 TRDN TRIM54 TRIP10 TST TWF2 TXLNB U2AF2 UCP3 UPF1 USF2 USP19 VGLL2 VPS51 WDTC1 YBX3 ZBTB7B ZDHHC5 ZNF710 ZNF768 ZNF787 ZNF865
